polyubiquitinated misfolded protein transport
Bos taurus, Gene Ontology annotations

The directed movement of misfolded polyubiquitinated proteins in a cell, including the movement of proteins between specific compartments or structures within a cell.

Identifier: GO:0070845
Synonyms: polyubiquitylated misfolded protein transport
Parent terms: is a misfolded protein transport; is a polyubiquitinated protein transport
Aspect: biological process
Evidence codes: IEA electronic annotation

Genes annotated directly (1):
- HDAC6 (histone deacetylase 6): involved in, IEA
